Gene list: Myeloid_cell_line
Species: Homo sapiens
Database: Enrichr library Jensen TISSUES
Set type: genes or proteins expressed in a tissue or cell type
Resource: http://tissues.jensenlab.org/

Genes (22):
ABL1 CD33 CD34 CEBPA CEBPE CSF1 CSF1R CSF2 CSF3R EVPL GATA1 IL3 KITLG MYB MYC PVRIG RUNX1 SIGLEC14 SPI1 STAT5A STAT5B ZNF8
